Gene-disease associations from all sources, text mining included, DisGeNET
Organism: Homo sapiens

Granuloma, Respiratory Tract: SOD2, TLR9, CCL2, CCL11
Granulomatosis, Orofacial: NOD2, BTNL2, IL23R
Granulomatous Disease, Chronic, Autosomal Recessive, Cytochrome B-Negative: CYBA
Granulomatous Disease, Chronic, Autosomal Recessive, Cytochrome B-Positive, Type I: NCF1, PMM2, ATP2B3, SLC35A2
Granulomatous Disease, Chronic, Autosomal Recessive, Cytochrome B-Positive, Type II: NCF2, SMG7, TGFBI, VEGFA
Granulomatous Mastitis: PRL, NOD2
Granulomatous cholangitis: STS, PYCARD
Granulomatous dermatitis: BRAF
Granulomatous ileocolitis: XBP1, AGR2, ACAD8
Granulomatous infection: NOD2, LACC1
Granulomatous interstitial nephritis: CCL2
Granulomatous iritis: TGFBI, CSAD
Granulomatous mycosis fungoides: IL3RA, TRBV20OR9-2
Granulomatous prostatitis: HLA-DRB1, AZIN2, GADL1, KLK3
Granulomatous rosacea: NOD2
Granulosa Cell Cancer: FOXL2, CMKLR1, LEPR, RARRES2, DICER1
Granulovacuolar degeneration: MAPT
Grass allergy: AKR1B1, FDXR
Graves' disease in remission: VDR
Grayish enamel: GALNS, GLB1
Green urine: BLVRA
Greither Disease: GJB3
Grip strength decreased: COL12A1, OGG1, MAPK8
Groenouw corneal dystrophy type I (disorder): TGFBI
Groenouw's Dystrophies: VSX1, LOX, SPARC
Groin nodes: DNMT3B
Gronblad-Strandberg Syndrome: ABCC6, XYLT1, XYLT2
Groove pancreatitis: CEACAM5
Group 3 pulmonary hypertension: CXCR2
Grover's disease: CTLA4, KRT5
Growing Teratoma Syndrome: HDC, PTEN
Growing pains: IGF1
Growth Deficiency and Mental Retardation with Facial Dysmorphism: KMT2A, SMC1A, SMC3, TASP1
Growth Hormone Deficiency With Pituitary Anomalies: HESX1
Growth Hormone Insensitivity Syndrome: GHR, IGF1, GH1, IGFBP3
Growth Retardation, Developmental Delay, Coarse Facies, And Early Death: FTO
Growth and mental retardation, mandibulofacial dysostosis, microcephaly, and cleft palate: EFTUD2, GRIN1, HTC2, HUWE1
Growth arrest lines: ADA
Growth retardation: THRA
Growth retardation, Alopecia, Pseudoanodontia and Optic atrophy: ANTXR1, MMP2
